Organism: Rattus norvegicus
Source: Gene Ontology annotations
Aspect: biological process
Evidence codes: IBA biological aspect of ancestor; IEA electronic annotation; ISO sequence orthology; ISS sequence or structural similarity

Genes annotated directly (7):
- Bfar (bifunctional apoptosis regulator): involved in, IEA; ISO
- Ddrgk1 (DDRGK domain containing 1): involved in, IBA; IEA; ISO
- Dnajb9 (DnaJ heat shock protein family (Hsp40) member B9): involved in, ISS
- Hspa5 (heat shock protein family A (Hsp70) member 5): involved in, ISS
- Pdia6 (protein disulfide isomerase family A, member 6): involved in, ISO
- Tmbim6 (transmembrane BAX inhibitor motif containing 6): involved in, ISO
- Ufl1 (Ufm1-specific ligase 1): involved in, ISS; ISO

GO term: negative regulation of IRE1-mediated unfolded protein response
Any process that stops, prevents or reduces the frequency, rate or extent of the IRE1-mediated unfolded protein response.
Identifier: GO:1903895
Synonyms: down regulation of endoplasmic reticulum unfolded protein response; IRE1 signaling; down regulation of IRE1 branch of UPR; down regulation of IRE1-mediated unfolded protein response; down regulation of UPR signaling by IRE1 stress sensor; down-regulation of endoplasmic reticulum unfolded protein response; IRE1 signaling; down-regulation of IRE1 branch of UPR
Parent terms: is a negative regulation of endoplasmic reticulum unfolded protein response; is a regulation of IRE1-mediated unfolded protein response
Regulates: negatively regulates IRE1-mediated unfolded protein response
